Organism: Homo sapiens
Source: Harmonizome dataset HPO Gene-Disease Associations
Set type: phenotype
Association: gene-phenotype associations by mapping disease genes to disease phenotypes
Measurement: association by data aggregation

Genes (25):
RBBP8 POC1A AP1S2 KAT6B BLM RNU4ATAC EIF4A3 SRCAP MED12 ASPH STIM1 EP300 TBC1D24 MAN1B1 NIN MBD5 NHS TTI2 PSMB8 AP4S1 NSUN2 EMG1 PCNT CTSK ATR

Gene set: prominent nose
Distance between subnasale and pronasale more than two standard deviations above the mean, or alternatively, an apparently increased anterior protrusion of the nasal tip. (Human Phenotype Ontology, HP_0000448)
Link: http://compbio.charite.de/hpoweb/showterm?id=HP:0000448
